olfactory bulb
Danio rerio, Alliance of Genome Resources curated wild-type expression

Brain structure which is the paired anteriormost part of the telencephalon and are connected to the telencephalon by two tracts carrying secondary olfactory fibers. From Neuroanatomy of the Zebrafish Brain.  The olfactory bulb is a paired structure.

Identifier: ZFA:0000402
Synonyms: bulbus olfactorius; olfactory lobe
Parent terms: is a anatomical entity; is a multi-tissue structure; part of telencephalon; part of olfactory system
Child terms with annotated genes: primary olfactory fiber layer (5); external cellular layer (10); glomerular layer (22); internal cellular layer (15)
Aspect: zebrafish anatomy

Genes expressed here (255):
- adcyap1b: (Pharyngula:High-pec, RNA in situ); (Hatching:Long-pec, RNA in situ)
- agr2: (Larval:Protruding-mouth, RNA in situ) PMID:17175205; (Hatching:Long-pec, RNA in situ) PMID:17175205
- ahi1: (Larval:Day 4, RNA in situ) PMID:18785627; (Larval:Protruding-mouth, RNA in situ) PMID:21959375; 1 more
- aldoaa (aldolase, fructose-bisphosphate A a): (Adult, mass spec) PMID:22181661
- aldocb (aldolase, fructose-bisphosphate C, b): (Adult, mass spec) PMID:22181661
- anos1a: (Adult, RNA in situ) PMID:22472058; (Larval:Protruding-mouth, RNA in situ) PMID:10585565; 1 more
- anos1b: (Adult, RNA in situ) PMID:22472058
- atf5a: (Larval:Day 5, RNA in situ) PMID:32663618; (Larval:Protruding-mouth, RNA in situ) PMID:32663618; 1 more
- atp1a2a: (Hatching:Pec-fin, RNA in situ) PMID:23097043
- atp6v1c1b: (Pharyngula:High-pec, RNA in situ); (Hatching:Long-pec, RNA in situ)
- bdnf: (Hatching:Long-pec, RNA in situ) PMID:24588510; (Larval:Protruding-mouth, RNA in situ) PMID:24588510
- bmp5: (Larval:Protruding-mouth, RNA in situ) PMID:27790787; (Hatching:Long-pec, RNA in situ) PMID:27790787
- cadm1a: (Hatching:Long-pec, RNA in situ) PMID:18095341
- cadm1b (cell adhesion molecule 1b): (Hatching:Long-pec, RNA in situ) PMID:18095341
- cadm2a: (Larval:Day 5, immunohistochemistry) PMID:21456004; (Hatching:Long-pec, RNA in situ) PMID:18095341
- cadm2b: (Hatching:Long-pec, RNA in situ) PMID:18095341
- cadm3: (Hatching:Long-pec, RNA in situ) PMID:18095341; (Larval:Day 5, immunohistochemistry) PMID:21456004
- cadm4: (Hatching:Long-pec, RNA in situ) PMID:18095341
- calb2a: (Larval:Day 5, RNA in situ) PMID:39215931
- camk1gb (calcium/calmodulin dependent protein kinase IGb): (Larval:Day 6, RNA in situ) PMID:23284293; (Larval:Day 5, RNA in situ) PMID:23284293
- cart4: (Hatching:Long-pec, RNA in situ) PMID:22700585
- casp3a: (Larval:Protruding-mouth, RNA in situ) PMID:29791492; (Hatching:Long-pec, RNA in situ) PMID:29791492; 1 more
- casp9: (Hatching:Long-pec, RNA in situ) PMID:29791492; (Larval:Protruding-mouth, RNA in situ) PMID:29791492
- ccdc85al: (Hatching:Long-pec, RNA in situ); (Pharyngula:High-pec, RNA in situ)
- cdh23: (Hatching:Long-pec, RNA in situ) PMID:22977299
- celsr1a: (Juvenile:Days 30-44, RNA in situ) PMID:35213071
- celsr1b: (Juvenile:Days 30-44, RNA in situ) PMID:35213071
- cnr1: (Larval:Protruding-mouth, RNA in situ) PMID:35168237; (Hatching:Long-pec, RNA in situ) PMID:35168237
- comtb: (Adult, RNA in situ) PMID:28844929
- creb1a: (Adult, immunohistochemistry) PMID:17531969
- crhb: (Adult, RNA in situ) PMID:17436299
- cxcl12a: (Adult, RNA in situ) PMID:21031556
- cyfip2: (Larval:Protruding-mouth, immunohistochemistry) PMID:29669291
- cyp19a1b: (Adult, RNA in situ) PMID:15474538; (Adult, immunohistochemistry) PMID:15803511; 2 more
- dbx1b: (Hatching:Long-pec, RNA in situ) PMID:25212830
- diras1a: (Hatching:Long-pec, RNA in situ) PMID:26635085
- dlg1a: (Pharyngula:High-pec, immunohistochemistry) PMID:15660367; (Larval:Day 4, immunohistochemistry) PMID:15660367
- dlg2: (Pharyngula:High-pec, immunohistochemistry) PMID:15660367; (Larval:Day 4, immunohistochemistry) PMID:15660367
- dlg4b: (Larval:Day 4, immunohistochemistry) PMID:15660367; (Pharyngula:High-pec, immunohistochemistry) PMID:15660367
- dlgap1a (DLG associated protein 1a): (Pharyngula:High-pec, RNA in situ); (Hatching:Long-pec, RNA in situ)
- dlx5a (distal-less homeobox 5a): (Pharyngula:High-pec, RNA in situ); (Hatching:Long-pec, RNA in situ); 1 more
- dlx6a: (Larval:Protruding-mouth, RNA in situ) PMID:22914741
- dmbx1b: (Hatching:Long-pec, RNA in situ); (Pharyngula:High-pec, RNA in situ)
- dmrt3a: (Pharyngula:High-pec, RNA in situ); (Hatching:Long-pec, RNA in situ); 1 more
- dnaaf4: (Hatching:Long-pec, RNA in situ); (Pharyngula:High-pec, RNA in situ)
- ebf3a: (Hatching:Long-pec, RNA in situ) PMID:21061380
- elmo2: (Larval:Protruding-mouth, RNA in situ) PMID:27476657; (Larval:Day 6, RNA in situ) PMID:27476657; 1 more
- eno1a: (Adult, mass spec) PMID:22181661
- eno2: (Adult, mass spec) PMID:22181661
- eno3: (Adult, mass spec) PMID:22181661
- eomesa: (Hatching:Long-pec, RNA in situ) PMID:18181142; (Hatching:Long-pec, RNA in situ) PMID:11118891; 1 more
- etv1: (Larval:Day 4, RNA in situ) PMID:22728160
- evlb: (Hatching:Long-pec, RNA in situ); (Pharyngula:High-pec, RNA in situ)
- f11r.1: (Hatching:Long-pec, RNA in situ); (Larval:Day 5, RNA in situ); 1 more
- fabp10b: (Larval:Day 5, RNA in situ) PMID:19843178
- fam49al: (Pharyngula:High-pec, RNA in situ); (Hatching:Long-pec, RNA in situ)
- fbxo7: (Adult, immunohistochemistry) PMID:23133663
- fezf2: (Adult, RNA in situ) PMID:19524703
- fgf17: (Adult, RNA in situ) PMID:18666124
- fgf8a: (Adult, RNA in situ) PMID:18666124
- fgf8b: (Adult, RNA in situ) PMID:18666124
- fgfr1a: (Adult, RNA in situ) PMID:18666124
- fgfr2: (Adult, RNA in situ) PMID:18666124
- flrt1b: (Hatching:Long-pec, RNA in situ); (Pharyngula:High-pec, RNA in situ)
- fosab: (Adult, RNA in situ) PMID:23734103; (Adult, RNA in situ) PMID:34878403
- foxn4: (Adult, RNA in situ) PMID:15464224
- fstl4: (Adult, RNA in situ) PMID:16193321
- fuca2: (Pharyngula:High-pec, RNA in situ); (Hatching:Long-pec, RNA in situ)
- fzd8a: (Larval:Protruding-mouth, RNA in situ) PMID:19595791
- gabra1: (Hatching:Long-pec, RNA in situ) PMID:29702678
- gabra6b: (Larval:Day 4, RNA in situ) PMID:29702678; (Larval:Day 5, RNA in situ) PMID:33737538; 1 more
- gabrb1 (gamma-aminobutyric acid type A receptor subunit beta1): (Larval:Day 5, RNA in situ) PMID:33737538
- gabrb2a: (Larval:Day 5, RNA in situ) PMID:33737538
- gabrd: (Larval:Day 5, RNA in situ) PMID:33737538
- gabrg2: (Larval:Day 5, RNA in situ) PMID:33737538
- gabrr2a: (Larval:Day 5, RNA in situ) PMID:33737538
- gabrr3b: (Larval:Day 5, RNA in situ) PMID:33737538
- gad1b: (Adult, RNA in situ) PMID:16828638; (Hatching:Long-pec, RNA in situ) PMID:29124181; 2 more
- gad2: (Larval:Day 4, RNA in situ) PMID:24374659
- galnt18b: (Larval:Protruding-mouth, RNA in situ) PMID:25026003; (Hatching:Long-pec, RNA in situ) PMID:25026003
- galr2b: (Larval:Protruding-mouth, RNA in situ) PMID:27315774
- gap43: (Hatching:Long-pec, RNA in situ) PMID:18599366
- gdnfa: (Adult, immunohistochemistry) PMID:18072082
- gfod1 (Gfo/Idh/MocA-like oxidoreductase domain containing 1): (Adult, RNA in situ) PMID:32197942
- gfod2: (Adult, RNA in situ) PMID:32197942
- gfra1a: (Adult, RNA in situ) PMID:20572899
- gfra1b (gdnf family receptor alpha 1b): (Adult, RNA in situ) PMID:20572899
- gnao1a: (Larval:Day 5, RNA in situ) PMID:22523578
- gnaq: (Adult, RT-PCR) PMID:36437928
- gng13b: (Hatching:Long-pec, RNA in situ); (Pharyngula:High-pec, RNA in situ); 1 more
- gnrh3: (Adult, immunohistochemistry) PMID:26157069; (Larval:Day 5, RNA in situ) PMID:16132106; 7 more
- gper1: (Adult, RNA in situ) PMID:19228597
- gpr158a: (Hatching:Long-pec, RNA in situ); (Pharyngula:High-pec, RNA in situ)
- gria1a: (Larval:Protruding-mouth, RNA in situ) PMID:18224707; (Hatching:Long-pec, RNA in situ) PMID:18224707
- gria1b: (Hatching:Long-pec, RNA in situ) PMID:18224707; (Larval:Protruding-mouth, RNA in situ) PMID:18224707
- gria2a: (Hatching:Long-pec, RNA in situ) PMID:18224707; (Larval:Protruding-mouth, RNA in situ) PMID:18224707
- gria2b: (Hatching:Long-pec, RNA in situ) PMID:18224707
- gria3a: (Hatching:Long-pec, RNA in situ) PMID:18224707
- gria3b: (Hatching:Long-pec, RNA in situ) PMID:18224707
- gria4a (glutamate ionotropic receptor AMPA type subunit 4a): (Larval:Protruding-mouth, RNA in situ) PMID:18224707
- gria4b: (Larval:Protruding-mouth, RNA in situ) PMID:18224707
- grin1a: (Adult, RT-PCR) PMID:17258920
- grin1b: (Adult, RT-PCR) PMID:17258920
- grm1a: (Adult, RNA in situ) PMID:23047810; (Larval:Protruding-mouth, RNA in situ) PMID:23047810
- grm1b (glutamate metabotropic receptor 1b): (Adult, RNA in situ) PMID:23047810
- grm2a: (Larval:Protruding-mouth, RNA in situ) PMID:23047810; (Larval:Day 5, RNA in situ) PMID:23047810
- grm2b: (Larval:Day 5, RNA in situ) PMID:23047810; (Larval:Protruding-mouth, RNA in situ) PMID:23047810
- grm4: (Larval:Protruding-mouth, RNA in situ) PMID:23047810; (Larval:Day 5, RNA in situ) PMID:23047810
- grm5a: (Adult, RNA in situ) PMID:23047810
- grm5b: (Adult, RNA in situ) PMID:23047810; (Larval:Day 5, RNA in situ) PMID:23047810
- grm6b: (Larval:Day 5, RNA in situ) PMID:23047810; (Larval:Day 5, RNA in situ) PMID:22523578; 1 more
- grm8a: (Larval:Day 5, RNA in situ) PMID:23047810; (Larval:Protruding-mouth, RNA in situ) PMID:23047810
- grm8b: (Adult, RNA in situ) PMID:35769333; (Larval:Protruding-mouth, RNA in situ) PMID:23047810; 1 more
- gsx1: (Hatching:Long-pec, RNA in situ) PMID:36184733
- gsx2: (Hatching:Long-pec, RNA in situ) PMID:36184733; (Larval:Day 6, RNA in situ) PMID:36184733; 2 more
- hivep2a: (Larval:Day 5, RNA in situ)
- hsd11b2: (Adult, RNA in situ) PMID:23042946
- htr2cl1: (Hatching:Long-pec, RNA in situ) PMID:22521866
- icn: (Adult, RT-PCR) PMID:18275604
- icn2: (Adult, RT-PCR) PMID:18275604
- ift52: (Pharyngula:High-pec, RNA in situ); (Hatching:Long-pec, RNA in situ)
- igdcc3: (Hatching:Long-pec, RNA in situ); (Pharyngula:High-pec, RNA in situ)
- il1rapl1b: (Hatching:Pec-fin, RNA in situ) PMID:18657618
- im:7153388: (Pharyngula:High-pec, RNA in situ); (Hatching:Long-pec, RNA in situ)
- inaa: (Adult, immunohistochemistry) PMID:30387501
- inab: (Adult, immunohistochemistry) PMID:30387501
- irs1: (Larval:Days 7-13, RNA in situ) PMID:29390112
- kcnd3: (Hatching:Long-pec, RNA in situ); (Pharyngula:High-pec, RNA in situ)
- kcnip1b (potassium voltage-gated channel interacting protein 1b): (Pharyngula:High-pec, RNA in situ); (Hatching:Long-pec, RNA in situ)
- kcnj12b: (Larval:Protruding-mouth, RNA in situ) PMID:34558132; (Hatching:Long-pec, RNA in situ) PMID:34558132
- kcnj15: (Hatching:Long-pec, RNA in situ) PMID:34558132
- kcnj2a: (Hatching:Long-pec, RNA in situ) PMID:34558132
- kiss1ra: (Adult, immunohistochemistry) PMID:31471710
- klf4 (KLF transcription factor 4): (Larval:Protruding-mouth, RNA in situ) PMID:21687630; (Larval:Day 4, RNA in situ) PMID:21687630; 1 more
- klf7a (KLF transcription factor 7a): (Hatching:Long-pec, RNA in situ) PMID:21061380
- klhl13: (Pharyngula:High-pec, RNA in situ); (Hatching:Long-pec, RNA in situ)
- lmo4la: (Pharyngula:High-pec, RNA in situ) PMID:14516683
- lrrk2: (Hatching:Long-pec, immunohistochemistry) PMID:27265751
- lsm7: (Larval:Protruding-mouth, RNA in situ) PMID:35047835; (Larval:Day 5, RNA in situ) PMID:35047835
- mafaa: (Hatching:Long-pec, RNA in situ); (Pharyngula:High-pec, RNA in situ)
- mbpa: (Larval:Day 5, immunohistochemistry) PMID:27890673
- mdh1aa: (Adult, mass spec) PMID:22181661
- mdh2: (Adult, mass spec) PMID:22181661
- mef2aa: (Pharyngula:High-pec, RNA in situ); (Hatching:Long-pec, RNA in situ); 1 more
- mef2d: (Larval:Protruding-mouth, RNA in situ) PMID:20652955
- meis1b: (Pharyngula:High-pec, RNA in situ); (Hatching:Long-pec, RNA in situ) PMID:23559552; 1 more
- meis2a: (Hatching:Long-pec, RNA in situ) PMID:23559552
- mitfb: (Hatching:Long-pec, RNA in situ) PMID:11543618
- mllt3: (Hatching:Long-pec, RNA in situ) PMID:35429189; (Larval:Protruding-mouth, RNA in situ) PMID:35429189
- mpz (myelin protein zero): (Adult, immunohistochemistry) PMID:21452240
- mrps33: (Hatching:Long-pec, RNA in situ); (Pharyngula:High-pec, RNA in situ)
- myh10: (Hatching:Long-pec, immunohistochemistry) PMID:23665442
- myh14: (Hatching:Long-pec, RNA in situ) PMID:23665442; (Larval:Protruding-mouth, RNA in situ) PMID:23665442
- myt1a: (Hatching:Long-pec, RNA in situ) PMID:27358179
- ndel1a: (Larval:Protruding-mouth, RNA in situ) PMID:17482883
- nectin1b: (Larval:Day 5, RNA in situ) PMID:19097185
- negr1 (neuronal growth regulator 1): (Hatching:Long-pec, RNA in situ) PMID:38540422; (Larval:Day 4, RNA in situ) PMID:38540422; 1 more
- nes: (Larval:Days 21-29, RNA in situ) PMID:17651502
- neurod1 (neuronal differentiation 1): (Hatching:Long-pec, RNA in situ) PMID:25948585
- neurod6b: (Hatching:Long-pec, RNA in situ) PMID:16132106
- nlgn2a (neuroligin 2a): (Hatching:Long-pec, RNA in situ) PMID:20063411
- nlgn2b: (Hatching:Long-pec, RNA in situ) PMID:20063411
- nlgn3a: (Hatching:Long-pec, RNA in situ) PMID:20063411
- nlgn3b: (Hatching:Long-pec, RNA in situ) PMID:20063411
- nme5: (Pharyngula:High-pec, RNA in situ); (Hatching:Long-pec, RNA in situ)
- nos2a: (Larval:Protruding-mouth, immunohistochemistry) PMID:27064726
- npffr1l1: (Adult, RT-PCR) PMID:33485851
- npffr1l2: (Adult, RT-PCR) PMID:33485851
- npffr1l3: (Adult, RT-PCR) PMID:33485851
- nptx2a: (Hatching:Long-pec, RNA in situ) PMID:20920793; (Hatching:Long-pec, RNA in situ) PMID:25466900; 2 more
- npvf: (Adult, RT-PCR) PMID:33485851
- npy: (Larval:Protruding-mouth, immunohistochemistry) PMID:34359098; (Adult, immunohistochemistry) PMID:34359098
- nr4a1: (Hatching:Long-pec, RNA in situ); (Pharyngula:High-pec, RNA in situ)
- nsfa: (Adult, mass spec) PMID:22181661
- nsmfb: (Hatching:Long-pec, RNA in situ) PMID:19097186; (Larval:Protruding-mouth, RNA in situ) PMID:19097186
- opcml: (Hatching:Long-pec, RNA in situ) PMID:38540422; (Larval:Day 5, RNA in situ) PMID:38540422; 1 more
- oprd1b: (Adult, RNA in situ) PMID:17170080
- oprk1: (Adult, RNA in situ) PMID:16842913
- oxr1a: (Larval:Protruding-mouth, RNA in situ) PMID:32987694; (Hatching:Long-pec, RNA in situ) PMID:32987694
- oxr1b: (Larval:Protruding-mouth, RNA in situ) PMID:34111665; (Hatching:Long-pec, RNA in situ) PMID:34111665; 1 more
- pafah1b1a (platelet-activating factor acetylhydrolase 1b, regulatory subunit 1a): (Larval:Day 5, RNA in situ) PMID:19822223; (Larval:Protruding-mouth, RNA in situ) PMID:19822223
- pafah1b1b: (Larval:Day 5, RNA in situ) PMID:19822223; (Larval:Protruding-mouth, RNA in situ) PMID:19822223
- panx1a: (Adult, RT-PCR) PMID:24194896
- panx1b: (Adult, RT-PCR) PMID:24194896
- pard3ba: (Pharyngula:High-pec, RNA in situ); (Hatching:Long-pec, RNA in situ)
- pax6a: (Adult, immunohistochemistry) PMID:16828638; (Larval:Protruding-mouth, RNA in situ) PMID:1352238; 1 more
- pcdh17: (Adult, RNA in situ) PMID:25612302
- pcdh19: (Adult, RNA in situ) PMID:25612302; (Hatching:Long-pec, RNA in situ) PMID:23559552
- pcdh7b: (Pharyngula:High-pec, RNA in situ); (Hatching:Long-pec, RNA in situ)
- pcgf6: (Hatching:Long-pec, RNA in situ) PMID:29985950
- pde6d: (Hatching:Long-pec, RNA in situ); (Pharyngula:High-pec, RNA in situ)
- per2: (Hatching:Pec-fin, RNA in situ) PMID:12799078; (Larval:Day 5, RNA in situ) PMID:12799078; 3 more
- pgk1: (Adult, mass spec) PMID:22181661
- pgr: (Adult, RNA in situ) PMID:22140581
- pin1: (Adult, immunohistochemistry) PMID:28426725
- pir: (Pharyngula:High-pec, RNA in situ); (Hatching:Long-pec, RNA in situ)
- pitpnc1b: (Pharyngula:High-pec, RNA in situ); (Hatching:Long-pec, RNA in situ)
- plppr2a: (Hatching:Long-pec, RNA in situ); (Pharyngula:High-pec, RNA in situ)
- plxnb2b: (Larval:Protruding-mouth, RNA in situ) PMID:20737504; (Larval:Day 4, RNA in situ) PMID:20737504; 1 more
- pou3f3a: (Adult, RNA in situ) PMID:9507055
- ppp3r1a (protein phosphatase 3, regulatory subunit B, alpha a): (Larval:Protruding-mouth, RNA in situ) PMID:20652955
- ppp3r1b: (Larval:Protruding-mouth, RNA in situ) PMID:20652955
- prok2: (Adult, RNA in situ) PMID:20102264
- prr12a: (Hatching:Long-pec, RNA in situ) PMID:38674426
- pvalb8: (Larval:Day 5, RNA in situ)
- pyya: (Larval:Protruding-mouth, RNA in situ) PMID:20943912
- s100a10a: (Adult, RT-PCR) PMID:18275604
- s100b: (Adult, RT-PCR) PMID:18275604
- s100s: (Adult, RT-PCR) PMID:18275604
- s100t: (Adult, RT-PCR) PMID:18275604
- s100z: (Adult, RT-PCR) PMID:18275604
- s1pr2: (Pharyngula:High-pec, RNA in situ); (Hatching:Long-pec, RNA in situ)
- sb:eu956: (Pharyngula:High-pec, RNA in situ); (Hatching:Long-pec, RNA in situ)
- sema4c: (Larval:Day 5, immunohistochemistry) PMID:25490391
- septin10: (Hatching:Long-pec, RNA in situ) PMID:39672481
- septin3: (Adult, RNA in situ) PMID:28261064
- septin5a: (Adult, RNA in situ) PMID:28261064
- septin5b: (Adult, RNA in situ) PMID:28261064
- setd5: (Adult, RNA in situ) PMID:36613611
- sh3bgr: (Larval:Day 4, RNA in situ) PMID:27233781; (Larval:Protruding-mouth, RNA in situ) PMID:27233781
- sh3bgrl (SH3 domain binding glutamate-rich protein like): (Larval:Protruding-mouth, RNA in situ) PMID:27233781
- sh3bgrl2: (Larval:Protruding-mouth, RNA in situ) PMID:27233781
- sh3bgrl3: (Larval:Protruding-mouth, RNA in situ) PMID:27233781
- slc1a2b: (Larval:Day 5, RNA in situ) PMID:34716961
- slc6a3 (solute carrier family 6 member 3): (Larval:Day 4, RNA in situ) PMID:16209898; (Larval:Protruding-mouth, RNA in situ) PMID:17481897
- slitrk2: (Larval:Protruding-mouth, RNA in situ) PMID:24123428
- slitrk3b: (Larval:Protruding-mouth, RNA in situ) PMID:24123428
- smim20: (Adult, RNA in situ) PMID:33385537
- sncb: (Adult, RNA in situ) PMID:22128150
- spon1b: (Adult, RNA in situ) PMID:22768035
- spred2b: (Adult, RNA in situ) PMID:27427471; (Adult, RT-PCR) PMID:27427471
- spry1: (Adult, RNA in situ) PMID:18666124
- srsf5a (serine and arginine rich splicing factor 5a): (Hatching:Long-pec, RNA in situ) PMID:28934490
- st8sia5: (Hatching:Long-pec, RNA in situ) PMID:18642128
- stmn2a: (Larval:Day 4, RNA in situ) PMID:19272335; (Hatching:Long-pec, RNA in situ) PMID:19272335; 2 more
- stmn2b: (Larval:Day 5, RNA in situ) PMID:19272335; (Hatching:Long-pec, RNA in situ) PMID:19272335; 2 more
- stmn4: (Hatching:Long-pec, RNA in situ) PMID:21061380
- stxbp1b: (Larval:Protruding-mouth, RNA in situ) PMID:26963117; (Hatching:Long-pec, RNA in situ) PMID:26963117
- sv2: (Adult, immunohistochemistry) PMID:34359098
- syn1: (Larval:Protruding-mouth, RNA in situ) PMID:25239370
- syn2a: (Larval:Protruding-mouth, RNA in situ) PMID:25239370
- syn3: (Larval:Protruding-mouth, RNA in situ) PMID:25239370
- syt1a: (Hatching:Long-pec, RNA in situ); (Pharyngula:High-pec, RNA in situ)
- tac1: (Adult, RNA in situ) PMID:22430310; (Adult, RNA in situ) PMID:33763023
- tbr1b: (Hatching:Long-pec, RNA in situ) PMID:11118891; (Larval:Day 4, RNA in situ) PMID:11118891
- tenm2a: (Larval:Protruding-mouth, RNA in situ) PMID:30914911; (Larval:Day 4, RNA in situ) PMID:30914911; 2 more
- tenm4: (Hatching:Long-pec, RNA in situ) PMID:30914911; (Larval:Day 4, RNA in situ) PMID:30914911; 2 more
- th: (Larval:Day 4, RNA in situ) PMID:19603179; (Larval:Day 4, RNA in situ) PMID:18053265; 21 more
- tp73 (tumor protein p73): (Adult, RNA in situ) PMID:12859970
- trpc3: (Hatching:Long-pec, RNA in situ) PMID:24038627
- trpc4b: (Larval:Protruding-mouth, RNA in situ) PMID:24038627
- tshz1: (Hatching:Long-pec, RNA in situ) PMID:17035100; (Larval:Protruding-mouth, RNA in situ) PMID:17035100
- tshz2: (Hatching:Long-pec, RNA in situ) PMID:23559552
- wdr11: (Larval:Protruding-mouth, immunohistochemistry) PMID:29263200
- zmynd10: (Hatching:Long-pec, RNA in situ); (Pharyngula:High-pec, RNA in situ)

Further genes annotated to more specific terms (13):
dre-mir-153a, mir187, calb2b, slc2a3a, st8sia2, st8sia4, mir200a, dre-mir-221, zbtb18, prl2, adra2a, id2a, rbfox1
